sciatic neuropathy
Mus musculus, Rat Genome Database disease ontology annotations

Disease or damage involving the SCIATIC NERVE, which divides into the PERONEAL NERVE and TIBIAL NERVE (see also PERONEAL NEUROPATHIES and TIBIAL NEUROPATHY). Clinical manifestations may include SCIATICA or pain localized to the hip, PARESIS or PARALYSIS of posterior thigh muscles and muscles innervated by the peroneal and tibial nerves, and sensory loss involving the lateral and posterior thigh, posterior and lateral leg, and sole of the foot. The sciatic nerve may be affected by trauma; ISCHEMIA; COLLAGEN DISEASES; and other conditions. (From Adams et al., Principles of Neurology, 6th ed, p1363)

Identifier: DOID:11446
Synonyms: Sciatic Nerve Disease; sciatic nerve diseases; Sciatic Nerve Injuries; Sciatic Nerve Injury; Sciatic Nerve Neuralgia-Neuritis; Sciatic Nerve Palsies
Parent terms: is a lesion of sciatic nerve
Child terms with annotated genes: Sciatica (2)
Evidence codes: IDA direct assay; IEP expression pattern; IMP mutant phenotype; ISO sequence orthology

Genes annotated directly (141):
- Capn2 (calpain 2): ISO PMID:24745757
- Fas (Fas cell surface death receptor): ISO PMID:29970988
- Qars1 (glutaminyl-tRNA synthetase 1): ISO PMID:25467976
- Nfkbia (nuclear factor of kappa light polypeptide gene enhancer in B cells inhibitor, alpha): treatment, ISO PMID:18938092
- Ptafr (platelet-activating factor receptor): ISO PMID:22296727
- Creb1 (cAMP responsive element binding protein 1): ISO PMID:19918364 | treatment, ISO PMID:33596416
- Il6 (interleukin 6): ISO PMID:20519054
- Il10 (interleukin 10): treatment, ISO PMID:22173123; ISO PMID:22889616
- Amigo3 (adhesion molecule with Ig like domain 3): ISO PMID:23613963
- Mir222 (microRNA 222): ISO PMID:22393241; ISO PMID:25484256
- Dnmt3a (DNA methyltransferase 3A): IEP PMID:22031875
- Gdnf (glial cell line derived neurotrophic factor): ISO PMID:10852218
- Myh4 (myosin, heavy polypeptide 4, skeletal muscle): treatment, ISO PMID:14973145
- Sigmar1 (sigma non-opioid intracellular receptor 1): treatment, ISO PMID:36373991
- Hrh3 (histamine receptor H3): ISO PMID:17350523
- Abcc8 (ATP-binding cassette, sub-family C member 8): ISO PMID:21907492
- Mag (myelin-associated glycoprotein): treatment, ISO PMID:17705198
- Hspa1a (heat shock protein family A (Hsp70) member 1A): ISO PMID:31807058
- Grin2b (glutamate receptor, ionotropic, NMDA2B (epsilon 2)): ISO PMID:26656067
- Nefh (neurofilament, heavy polypeptide): ISO PMID:3135913 | treatment, ISO PMID:12445968
- Nos1ap (nitric oxide synthase 1 (neuronal) adaptor protein): ISO PMID:17768032
- Scn10a (sodium channel, voltage-gated, type X, alpha): ISO PMID:21965668
- Calca (calcitonin/calcitonin-related polypeptide, alpha): ISO from CTD PMID:19852068
- Ptn (pleiotrophin): ISO PMID:18365878
- Nlgn3 (neuroligin 3): ISO PMID:17492651
- Snw1 (SNW domain containing 1): ISO PMID:23389663
- Abcc9 (ATP-binding cassette, sub-family C member 9): ISO PMID:21907492
- Nf1 (neurofibromin 1): ISO PMID:8847098
- Capn1 (calpain 1): ISO PMID:24745757
- Gfra3 (glial cell line derived neurotrophic factor family receptor alpha 3): ISO PMID:10852218
- Pdgfra (platelet derived growth factor receptor, alpha polypeptide): ISO PMID:19909480
- Icam1 (intercellular adhesion molecule 1): ISO PMID:20546684
- Crh (corticotropin releasing hormone): ISO PMID:21684787
- Kcnj11 (potassium inwardly rectifying channel, subfamily J, member 11): ISO PMID:17108688
- Dbn1 (drebrin 1): ISO PMID:11578820
- Il1b (interleukin 1 beta): treatment, ISO PMID:22173123
- Cacna1d (calcium channel, voltage-dependent, L type, alpha 1D subunit): ISO PMID:16026470
- Oprm1 (opioid receptor, mu 1): ISO PMID:26917724; ISO PMID:31836522
- Map2 (microtubule-associated protein 2): ISO PMID:21933624
- Jam3 (junction adhesion molecule 3): ISO PMID:22950044
- Nmnat1 (nicotinamide nucleotide adenylyltransferase 1): ISO PMID:16914673
- Trpv1 (transient receptor potential cation channel, subfamily V, member 1): ISO PMID:22108615 | treatment, ISO PMID:15837818; ISO PMID:29768956
- Kcnc4 (potassium voltage gated channel, Shaw-related subfamily, member 4): ISO PMID:17855600
- Nrg1 (neuregulin 1): treatment, ISO PMID:20957456
- Slc17a8 (solute carrier family 17 (sodium-dependent inorganic phosphate cotransporter), member 8): ISO PMID:23835161
- Cx3cr1 (C-X3-C motif chemokine receptor 1): IMP PMID:20524966; ISO PMID:15341587 | treatment, ISO PMID:20921832
- Ngf (nerve growth factor): IEP PMID:32652504 | treatment, IDA PMID:22776032
- C3 (complement component 3): ISO PMID:1799436; ISO PMID:18052971
- Fto (FTO alpha-ketoglutarate dependent dioxygenase): ISO PMID:33829413; ISO PMID:36545239
- Tnfrsf1a (tumor necrosis factor receptor superfamily, member 1a): IMP PMID:9582261; ISO PMID:11240015
- Rchy1 (ring finger and CHY zinc finger domain containing 1): ISO PMID:21959983
- Apoe (apolipoprotein E): ISO PMID:2493483
- Mir182 (microRNA 182): ISO PMID:22917588
- Elavl4 (ELAV like RNA binding protein 4): ISO PMID:12957493
- Tslp (thymic stromal lymphopoietin): ISO PMID:34281158
- Mmp9 (matrix metallopeptidase 9): treatment, ISO PMID:25172308
- Rpsa (ribosomal protein SA): ISO PMID:19196078
- Lamp2 (lysosomal-associated membrane protein 2): treatment, ISO PMID:30015858
- Hmox1 (heme oxygenase 1): treatment, ISO PMID:23224421
- Casp8 (caspase 8): ISO PMID:29659443
- Cers2 (ceramide synthase 2): ISO PMID:22393241
- Reg3b (regenerating islet-derived 3 beta): ISO PMID:21561713
- Rgma (repulsive guidance molecule family member A): ISO PMID:16863689
- Cyp11a1 (cytochrome P450, family 11, subfamily a, polypeptide 1): ISO PMID:16632873
- Mir221 (microRNA 221): ISO PMID:22393241
- Akap12 (A kinase anchor protein 12): ISO PMID:19937403
- Runx1 (runt related transcription factor 1): IEP PMID:22216140
- Casp3 (caspase 3): ISO PMID:29659443
- Adrb2 (adrenergic receptor, beta 2): treatment, IDA PMID:19912227
- Mir96 (microRNA 96): ISO PMID:24234845
- Agt (angiotensinogen): ISO PMID:20886512
- Hgf (hepatocyte growth factor): treatment, ISO PMID:18941443
- Crlf2 (cytokine receptor-like factor 2): ISO PMID:34281158
- Fgfr1 (fibroblast growth factor receptor 1): ISO PMID:8971765
- Plat (plasminogen activator, tissue): ISO PMID:18716863
- Tnfrsf1b (tumor necrosis factor receptor superfamily, member 1b): ISO PMID:11240015
- Bdnf (brain derived neurotrophic factor): ISO PMID:22309829 | treatment, ISO PMID:24388817
- Slc17a7 (solute carrier family 17 (sodium-dependent inorganic phosphate cotransporter), member 7): ISO PMID:23835161
- Gfra1 (glial cell line derived neurotrophic factor family receptor alpha 1): ISO PMID:20533358
- Serpine1 (serine (or cysteine) peptidase inhibitor, clade E, member 1): treatment, ISO PMID:25967608
- Gpx3 (glutathione peroxidase 3): treatment, ISO PMID:28508406
- Rara (retinoic acid receptor, alpha): ISO from CTD PMID:16782282
- Nlgn2 (neuroligin 2): ISO PMID:17492651
- Il6ra (interleukin 6 receptor, alpha): ISO PMID:20519054
- Pdgfrb (platelet derived growth factor receptor, beta polypeptide): ISO PMID:19909480
- Ngfr (nerve growth factor receptor (TNFR superfamily, member 16)): IMP PMID:17576803; ISO PMID:23138653
- Casp7 (caspase 7): ISO PMID:29659443
- Rxra (retinoid X receptor alpha): ISO from CTD PMID:16782282
- Pcsk5 (proprotein convertase subtilisin/kexin type 5): ISO PMID:9729404
- Oprl1 (opioid receptor-like 1): ISO PMID:15862535
- Cdkn1b (cyclin dependent kinase inhibitor 1B): ISO PMID:21959983
- Ccl5 (C-C motif chemokine ligand 5): ISO PMID:19152028
- Mir381 (microRNA 381): ISO PMID:30142543
- Pmp22 (peripheral myelin protein 22): ISO PMID:1556154
- Gc (vitamin D binding protein): ISO PMID:15509515
- Nefl (neurofilament, light polypeptide): ISO PMID:12445968; ISO PMID:12638730; ISO PMID:3135913
- Casp12 (caspase 12): ISO PMID:29659443
- Bdkrb1 (bradykinin receptor, beta 1): ISO PMID:18182225
- Tlr2 (toll-like receptor 2): IEP PMID:21125644; IMP PMID:21125644
- Ccl2 (C-C motif chemokine ligand 2): IEP PMID:22564672; ISO PMID:19059387
- Sod1 (superoxide dismutase 1, soluble): severity, ISO PMID:21489258 | treatment, ISO PMID:15707675
- Mtor (mechanistic target of rapamycin kinase): ISO PMID:20452291
- Cyp17a1 (cytochrome P450, family 17, subfamily a, polypeptide 1): ISO PMID:17720801
- Il1rn (interleukin 1 receptor antagonist): ISO PMID:12574433
- Apoa1 (apolipoprotein A-I): ISO PMID:2493483
- Lrp1 (low density lipoprotein receptor-related protein 1): ISO PMID:26656067 | treatment, ISO PMID:18060043
- Ranbp1 (RAN binding protein 1): ISO PMID:18667152
- Cnr2 (cannabinoid receptor 2): treatment, ISO PMID:19345493
- Gsk3b (glycogen synthase kinase 3 beta): ISO PMID:27125978
- Tnf (tumor necrosis factor): treatment, ISO PMID:22173123
- Jak1 (Janus kinase 1): ISO PMID:32012267
- Jun (Jun proto-oncogene, AP-1 transcription factor subunit): ISO PMID:8583508
- Pcna (proliferating cell nuclear antigen): ISO PMID:23014974
- Hspa1b (heat shock protein family A (Hsp70) member 1B): ISO PMID:31807058
- Cacna1h (calcium channel, voltage-dependent, T type, alpha 1H subunit): ISO PMID:22972512
- Mir21a (microRNA 21a): ISO PMID:25484256
- Kcnj8 (potassium inwardly-rectifying channel, subfamily J, member 8): ISO PMID:21907492
- Ran (RAN, member RAS oncogene family): ISO PMID:18667152
- Cat (catalase): ISO PMID:19675389
- Fubp1 (far upstream element (FUSE) binding protein 1): ISO PMID:23939805
- Ppargc1a (peroxisome proliferative activated receptor, gamma, coactivator 1 alpha): ISO PMID:22996345
- Mc4r (melanocortin 4 receptor): ISO PMID:21985621
- Cacna1i (calcium channel, voltage-dependent, alpha 1I subunit): ISO PMID:22972512
- Rarb (retinoic acid receptor, beta): ISO from CTD PMID:16782282
- Nefm (neurofilament, medium polypeptide): ISO PMID:12638730; ISO PMID:3135913 | treatment, ISO PMID:12445968
- Ccr2 (C-C motif chemokine receptor 2): IEP PMID:24907405
- Mpz (myelin protein zero): treatment, ISO PMID:23545781
- Nts (neurotensin): ISO PMID:8518953
- Kars1 (lysyl-tRNA synthetase 1): ISO PMID:25467976
- Gch1 (GTP cyclohydrolase 1): ISO PMID:23515624
- Hmgb1 (high mobility group box 1): treatment, ISO PMID:23991202
- Rangap1 (RAN GTPase activating protein 1): ISO PMID:18667152
- Tlr4 (toll-like receptor 4): IEP PMID:18615568; ISO PMID:22173123
- Hsd3b1 (hydroxy-delta-5-steroid dehydrogenase, 3 beta- and steroid delta-isomerase 1): ISO PMID:12648755
- Timp3 (tissue inhibitor of metalloproteinase 3): ISO PMID:25484256
- Bdkrb2 (bradykinin receptor, beta 2): ISO PMID:18182225
- Crcp (calcitonin gene-related peptide-receptor component protein): ISO PMID:12895509
- Cav1 (caveolin 1, caveolae protein): ISO PMID:21795534
- Serpinf1 (serine (or cysteine) peptidase inhibitor, clade F, member 1): treatment, ISO PMID:10441236
- Grin1 (glutamate receptor, ionotropic, NMDA1 (zeta 1)): ISO PMID:26656067
- Plau (plasminogen activator, urokinase): ISO PMID:18716863 | treatment, ISO PMID:21151668

Further genes annotated to more specific terms (1):
- Bloc1s2 (biogenesis of lysosomal organelles complex-1, subunit 2)
